Gene set: Anemia
Species: Homo sapiens
Database: Harmonizome dataset DisGeNET Gene-Disease Associations
Description: A reduction in the number of circulating erythrocytes or in the quantity of hemoglobin. (Experimental Factor Ontology, EFO_0004272)
Link: https://www.disgenet.org/browser/0/1/0/C0678199
Set type: disease
Association: gene-disease associations curated from genetic association studies
Measurement: genetic association by data aggregation from genome-wide association and other genetic association studies

Genes (1232):
OXCT1, ZBTB16, SLC14A1, LYRM7, LDLR, RAG1, RPL41, PLEKHM1, THRA, INSRR, AKR1C4, TNFRSF11B, IGF1R, RPS26, RTEL1, TLR2, FOS, SPRR2A, FUT2, ISL1, CD59, PTPN22, ACP5, CDKN2A, SLC15A1,
BTK, SOD2, LGALS3, DCLRE1C, CDIN1, MARS1, UGCG, SCT, CALM2, LPCAT3, NEK1, MMACHC, C3, IFNA1, AIF1, VHLL, GDF2, BCHE, CX3CL1, AMN, CD1A, PGAM1, CD19, ADCY9, DBI,
IFNAR1, SEC23B, CASR, ITGA4, H6PD, TFPI, COL3A1, BEST1, BCL2, LCAT, LHX2, CCL5, ATP4B, LGALS3BP, DNAJC21, MMD, SERPINE1, FKBP4, RUNX1T1, KIF1B, HFE, PLA2G1B, SLC40A1, MLX, PNPO,
HPRT1, SFTPD, PLXNA2, NPHP1, RPS27A, CCR7, HPX, KRT14, MTHFR, CXCR2, WIPF1, UGT1A3, COL7A1, MUC16, BCL2L11, IL12RB1, GADD45A, GNLY, HMGB1, OR10A4, ADRA1D, F2, NHP2, CYGB, JUN,
TCIRG1, HLA-DQB1, PCNT, KDM1A, TYMS, IL1RN, ZBTB20, SPG7, CPLANE1, B2M, DMTN, BMP4, ATP5IF1, MET, ITGB2, PRKAR1A, CISD2, P2RY6, PHKG2, SLC22A5, VPS51, GLA, NDUFA10, HBS1L, ITGAL,
TAC1, GYPA, TBL1XR1, PIK3C2A, FLT3, AHSA1, SMOX, GATA1, SIPA1, UGGT1, FOLH1, NR3C1, EGLN1, CCL19, UGT1A7, NHEJ1, ERVW-1, STAT1, INSIG1, ERCC2, CRK, VPS33A, SLC19A2, SMCP, CRPPA,
HLA-DQA1, SNX10, RAC1, DHX40, MTUS1, PTF1A, SET, ARAP1, PHF21A, DNASE2, HBA1, DRD3, SLC6A8, DMD, MT3, UBE2D1, GSTM1, CFTR, PRB1, HMOX1, ADD2, CALM1, NDUFA9, FOSB, RHCE,
CP, FOXRED1, NOS3, DKC1, S1PR1, TGFB1, POLG, PDGFRA, HBB, THBD, SDHA, ZC3H12A, RAG2, IL37, ARR3, NDUFS2, SMAD4, ANO1, SLC2A1, NR1I3, ANGPT2, MOK, DNLZ, IFNGR1, TF,
AGT, CAD, ACKR1, NPRL3, A2M, MVK, FANCB, F3, SPIN1, PSMB9, USB1, NR1D2, IDUA, CD38, CYP2C8, RPL26, CHMP2B, DNMT1, NABP1, EBAG9, REN, TRPV1, UQCRFS1, COX4I2, IL23R,
RPS10, PRKACG, GABARAPL2, ABCG8, DNMT3B, KDR, EMB, DDIT3, IDH1, IL17RD, TG, SLC25A37, TBX1, FERMT1, RPS24, NDUFS7, LAIR1, BRCA2, XRCC4, NCF1, SARS2, ADA2, ARTN, GSS, FASTKD2,
PARP1, ATP4A, FANCE, CLDN15, MAN2A1, CDCA7, PRKCA, EFL1, CDA, IL4, FCGR2C, G6PC1, CSF3, AASS, TGM2, COX8A, DECR1, CD63, RHAG, KDM6A, APOBEC3B, PPARG, TNFRSF1B, NPC1, INHA,
GCLC, CRYGD, IL18, IFNA13, HEPH, SMAD2, MCC, PCLAF, MT-CO2, HLA-B, GATA2, DUOXA1, AIMP2, FCGR3A, GLRX5, IL1B, DLL3, EDN1, SMARCAL1, FABP3, KRT12, TLR3, UGT1A5, ICAM1, SLC25A38,
IGF1, RPL35, ERBB3, CD36, KMT2D, TNFSF12, LIPG, MTHFD1, MAPK1, PER1, STAT3, PHGDH, TFRC, CTC1, APOH, LAMA3, CXCL8, H2AX, COL11A2, SH2D1A, TLR1, NDUFS1, ALAD, INTS4, CASP1,
SMUG1, HPSE, MTHFD1L, IFNA8, CALCR, MBD2, MPO, TINF2, TNF, ANTXR1, FAS, TRIM21, HGF, BMPR1A, ATP7A, HAVCR1, CTSC, LYZ, MBL2, P4HB, HSP90AA1, CCR4, HBE1, SLC12A4, HMGCL,
CCND1, DHFR, NDUFAF5, TXNRD2, OR51B5, CD24, FERMT3, FDPS, ATP2B4, ADCY6, STEAP3, PEPD, VPS45, PRCP, ACVRL1, SORCS2, RASGRF1, TRIT1, KRAS, FUBP1, JAK1, UBASH3B, PTGS2, NGF, CTNNB1,
PET100, ALG8, NLRP3, CD320, GPI, SIGLEC1, COX14, KLF10, ERBB2, SCN2A, FIP1L1, TPI1, ADGRE1, F10, IL17D, UBE2T, ATRX, FOLR2, NBN, AHSP, CYP1B1, MPG, EPHX1, GAPDH, RTN3,
RABEP1, PDCD1, OLR1, TRNT1, RBM45, TCN2, FTMT, IMPA1, CBS, DYRK3, SELP, MYH9, ACTN4, UGT1A8, DNM1L, CD69, MOCOS, GBA1, KLRC3, SCO2, TRPA1, FUCA2, NCOA4, PSMA7, PIGT,
BMPER, F5, WNT3, MTR, MTX1, SLC25A5, CD34, TSPAN33, NOS2, HBA2, UGT1A4, CHIT1, TMPRSS6, RNF19A, SLC11A1, ARL6IP5, STAT5B, CXCR1, NDUFB8, TBXAS1, ENG, NDUFAF2, CDH1, ARSA, RPS15A,
SPTB, ERCC3, NPM1, RAB14, PGM3, KRIT1, ELANE, KCNN4, MTOR, MAPK8, STX11, RPS14, SMARCA5, STK40, BMP6, GSTT1, PAEP, AK3, NDUFA13, FLI1, SELE, DIRAS1, ACR, NUP98, IREB2,
WRAP53, GAS6, ITK, SRC, KRT20, CDAN1, PRNP, TNFRSF11A, APCS, TANGO2, LRSAM1, BTNL2, IL13, ASPG, RARS1, FASLG, ABCA1, ABCB1, HBG2, CR2, MUC1, MYH2, MYDGF, CPVL, DMRT2,
NFE2, CD40LG, AGRP, SLC25A13, MAP6, FES, TNFSF13B, TIMP1, ALKBH3, CYP2D6, ADORA2B, PON1, MTRR, G6PD, TNFSF11, SF3B1, FOLR1, POLDIP2, ALCAM, FTCD, FUT6, ANK1, NDUFS3, IL21, GPX4,
CRYZ, RPS15, FUT1, WASHC1, LPCAT1, LYST, PON3, ENO1, IL2, RUNX2, RPL5, IL9, AMMECR1, MPIG6B, ALAS2, EPAS1, TBCE, SPP1, CHI3L1, TFR2, ZRSR2, TNFRSF13B, PSEN1, BCOR, SLPI,
CAT, DHODH, MMAB, MMAA, EPO, LMBRD1, TTR, BMP1, SOD1, RYR1, LCN2, SMIM10L2A, ESR1, SAMHD1, RNF113A, STING1, CFH, ARG1, IL5, IGFBP3, SRP54, ACAD8, DBH, ST13, SLCO2A1,
MCL1, EGR1, AICDA, RECQL4, DRD2, PDC, APLN, TNFRSF17, NCOA5, LTA, TMED3, ARHGEF12, ATP7B, CAPN1, HLA-DRB1, RBM38, H2BC11, TLR9, UGT1A10, GNA14, LEFTY1, PIM1, UROS, CDH23, ADAMTS13,
MT1E, FOXP3, ATP11C, LRPAP1, IL3, LCK, RUNX1, PLA2G6, COL17A1, KLK4, MPLKIP, HBD, NFATC1, MYB, LAT, KCNE2, SFXN4, GTF2E2, PSMB4, AGXT, YARS2, PDLIM5, SDHC, FHIT, ITGB4,
FOXI1, EWSR1, CLCN7, FHL5, MAOB, MPL, PCCA, CRIPT, AQP1, PIK3CA, SCD5, COL4A1, TASP1, CSF2, CD274, MIPEP, WDHD1, OR51I2, DNASE1, GABARAPL1, BCL10, CD6, EPCAM, CUL4A, IL7R,
ASS1, HES7, UNC13D, APOE, LOC102724560, OAT, OSR1, PRKCD, CCR5, KL, PTH, ADRB2, SCD, IRF2BP2, APOA1, SMPD1, NSUN2, CALR, BACH1, CASP3, VHL, GTF2H5, BCL6, FGF2, SLC11A2,
GNPTAB, PPBP, TP63, CDK4, KEAP1, SLC6A3, HPGDS, VDR, F11, TCN1, AHR, ADRM1, COX10, MBP, CXCL10, HEXA, CD28, GNAS, TOP1, EIF2AK1, FANCL, PFKM, PRF1, DRC9, COG6,
ANXA5, PGF, PPOX, AQP3, OAS1, LOC102724971, RIPPLY2, CTSK, SBDS, CNBP, E2F2, ROS1, SLC39A8, FBXW7, ITGA2B, WT1, IL12B, WFS1, ACSM3, EPHB6, GZMM, SMN1, RAC2, RPSA, ABCD4,
HLA-E, TLR4, IL6, ABCC2, SPTBN1, COXFA4, ATG5, LTB, CD47, RSPH1, LARS1, FABP2, ZPR1, PPARA, GABPA, ERCC1, NFKB2, VCAM1, TTC7A, PTEN, CSDE1, UMPS, ADIPOQ, LTF, EXT2,
JUND, CTHRC1, JMJD1C, KAT5, IL23A, PRKCB, HLA-G, GAD1, STK11, CUX1, SHMT2, IL10, PHKA2, CXADR, CD1C, ZBTB24, PF4, AKAP1, SDHB, ALPL, AKT1, SLC28A2, ISG20, GYPC, GAST,
LUC7L, AHSG, CA5A, TNFSF15, LIN28A, RPL35A, PDHA1, KLK3, SEA, PRRX2, FPR2, IVNS1ABP, ETFA, SAMD14, AR, POU1F1, PARN, THPO, PML, GDF15, ERCC6L2, MFGE8, S100A8, ANXA6, TRIM25,
NDUFS4, ASXL1, PLA2G4A, SOS1, TCL1B, PDE5A, TALDO1, FECH, SERPIND1, SLC9A3, ZFPM1, KIF23, NANOS1, IL1A, BOC, ORAI1, PTPN6, NAT2, UGT1A9, CD55, ADA, CD5L, BEAN1, PTPRC, ACO1,
MMUT, ALDH9A1, AKT2, CSF1R, NCAM1, PTH1R, CSNK1A1, DIPK1A, ANXA1, PRSS27, PRL, BIRC3, GRAP2, TMEM67, SLC46A1, ACTB, GPT, ARID2, NOS1, PKLR, HIF1A, ELAVL2, PMCH, CDC25A, OCRL,
IFNL3, GALNT13, COMT, FAAH, SERPINA1, RPS29, MBTPS1, JAK2, QRSL1, RPL31, ADH1B, MS4A1, GDF11, KLF1, MTFMT, SFTPA1, GSTP1, SLC17A5, NUMA1, LIPT1, CAV2, ATP5F1E, SAMD9L, SKA2, VAV1,
BRD1, TRIM13, NEO1, SCARB2, NPHP4, IL2RG, PDGFB, ALB, PRKAG2, STXBP2, RHOC, ATN1, CD1B, UGT1A1, PROZ, CA2, IL22, BACH2, AVP, ACP3, SIRPA, SRY, MAEA, COX15, CXCL1,
IL12A, TREX1, ASF1A, FARSB, FCGR2B, ICOS, UROD, CPOX, RHD, ZC4H2, MESP2, APOA5, RPL19, STAT5A, ZFYVE9, IFNG, CCL21, CTLA4, CEACAM5, ETV6, FANCD2, RPS21, TK2, SLX4, LFNG,
RPS28, WAS, NDUFV2, NT5C3A, CST3, CHD7, P2RY12, UGT1A6, DDX21, SEC61A1, ALX4, MST1R, FLVCR1, ICAM4, WNT2, KITLG, TNFSF10, NDUFAF6, CYB5R3, GSTK1, CCR2, KMT5A, CALM3, EPB41, RPL13,
ACD, IKZF1, F9, SLC29A1, GALT, CBLIF, PNP, PRMT3, PIGA, SAMD9, SLC19A3, G6PC3, SLC20A1, AK2, IFNL4, ERF, RPS19, FGF23, BDNF, BRCA1, PFN2, CLDN3, MAD2L2, RASA3, MUC4,
ABCC6, MMP1, GAD2, HPGD, ATOH8, DGKE, CD81, MAPK14, ABL1, TERT, CACNA1C, PTPN11, SELL, IFT140, CLEC11A, STAT6, BRAP, HOXD13, SPTA1, IDH2, HSPA4, IFNA2, DKK3, KIT, TNFRSF1A,
IL27, GCLM, APC, RPL10A, HELLS, NDUFS8, FH, IL17A, NFE2L2, RARA, BBC3, NUDT11, TIE1, TET2, TNFRSF10A, OSTM1, COQ2, FABP1, MMADHC, COX20, SAR1A, GSR, CACNA2D3, BCL11A, SLC4A1,
NOP10, LEP, SOAT1, CCL2, RPL23, TCL1A, ALDH2, FBP1, ALOX5, RAPGEF5, LAMB3, EGFR, IL15, ABO, MYSM1, B3GLCT, HLA-A, TACO1, NT5E, NDUFV1, GPX1, IL17RE, GCH1, THBS1, TYMP,
CBX3, CHEK1, FLOT2, SP110, FANCA, TNFRSF6B, HP, TACR1, SLC35A2, NFKB1, SURF1, PGK1, UBL4A, CEBPZ, NPPB, SLCO1B3, PUS1, HMGCR, VEGFA, ATG7, TBX6, BACE2, BTG3, PSAP, DNAAF9,
TSR2, BAX, PROCR, CCL7, EPB42, TPMT, PLG, CDK6, RPS7, ENPP1, SLC7A7, TRIB2, AMH, CD247, PDGFRB, AVPR1A, GTF2I, PTX3, GH1, FCGR2A, PLA2G2A, CD14, SPHK1, RPS17, MECOM,
HMGA2, FANCG, ATP2A2, HK1, AGER, ALDOA, CRP, PI4KA, IL2RA, SETD2, APOB, HBG1, ACVR1, NRAS, TFAP2A, MTHFS, JUNB, BRIP1, ACHE, FAM111A, TNFRSF13C, KCNQ1, NHS, MED25, PRDX2,
FOXP1, KCNJ10, ITPA, UGT2B7, OPA1, ATAD1, AK1, TRIM27, ALK, COA8, SLCO6A1, BIRC2, IFIH1, RPL9, ESAM, NDUFA12, CNOT3, FMO3, LONP1, KIF15, UBR1, TEK, PAPPA, GIPC1, TPO,
CYP2C19, PER2, LIG4, PADI4, CHM, ITGB3, COG1, FOXO3, BCAM, FLNA, SOX6, CYBB, RPL27, PIEZO1, ECHS1, RRM2B, PPARGC1A, NOD2, CAV1, MIF, THY1, LPIN2, TNFSF14, CAMKMT, ERFE,
PSMB8, HAMP, IGF2, FAT1, CDKN1B, SMN2, SLCO1A2, RPL11, TP53, RPL36, LOC102723407, SMIM10L2B, SCO1, FANCC, STIM1, ABCB7, RPL18, FUT3, COX6B1, TLR7, HOPX, NAAA, DMRT1, UBIAD1, PRDX1,
LIPA, PGPEP1, MT-CYB, EPOR, CUBN, PCCB, IFNAR2, APOL1, PRRT2, XIAP, RPL15, ZNF471, ACE, VWF, LAMC2, PLEC, MALT1, AMBP, NLRC4, GP1BA, FCGR3B, NDUFAF3, NDUFA2, THOC5, MFN2,
SMAD1, IGH, AIRE, RPS27, SLC28A3, RBM8A, BAMBI
